Organism: Homo sapiens
Source: Gene Ontology annotations
Aspect: biological process
Evidence codes: IDA direct assay

Genes annotated directly (2):
- HLA-DRA (major histocompatibility complex, class II, DR alpha): involved in, IDA PMID:15322540
- HLA-DRB1 (major histocompatibility complex, class II, DR beta 1): involved in, IDA PMID:15322540

GO term: antigen processing and presentation of endogenous peptide antigen via MHC class II
The process in which an antigen-presenting cell expresses a peptide antigen of endogenous origin on its cell surface in association with an MHC class II protein complex. The peptide antigen is typically, but not always, processed from a whole protein.
Identifier: GO:0002491
Synonyms: endogenous peptide antigen processing and presentation via MHC class II
Parent terms: is a antigen processing and presentation of endogenous peptide antigen; is a antigen processing and presentation of peptide antigen via MHC class II
